# dystonia 22, adult-onset

Organism: Homo sapiens
Source: Rat Genome Database disease ontology annotations
Evidence codes: IAGP association of genotype and phenotype

A dystonia characterized by focal dystonia or tremor and mild cognitive impairment that has material basis in homozygous missense mutation in the TSPOAP1 gene.

Genes annotated directly (1):
- TSPOAP1 (TSPO associated protein 1): IAGP from ClinVar; IAGP from OMIM; IAGP from ClinVar PMID:25741868; 1 more

Identifier: DOID:0060967
Synonyms: DYT22AO
Parent terms: is a autosomal recessive disease; is a dystonia
